Phenotype: tubular endosome
Species: Drosophila melanogaster
Database: FlyBase phenotype annotations (phenotypic class, or the anatomical structure affected)

Genes whose perturbation gives this phenotype (2):
- Pldn (Pallidin): Pldn<Δ1> (wandering third instar larval stage, conditional) PMID:28317021
- Dysb (Dysbindin): Dysb<e01028> (wandering third instar larval stage, conditional) PMID:28317021
